Organism: Rattus norvegicus
Source: Gene Ontology annotations
Aspect: molecular function
Evidence codes: IDA direct assay; IEA electronic annotation; IMP mutant phenotype; ISO sequence orthology; ISS sequence or structural similarity

Genes annotated directly (4):
- Crebbp (CREB binding lysine acetyltransferase): enables, ISS; ISO
- Csrp3 (cysteine and glycine rich protein 3): enables, IDA PMID:9234731
- Klf5 (KLF transcription factor 5): enables, IEA; ISO
- Mos (MOS proto-oncogene, serine/threonine kinase): enables, IMP PMID:9001211

Genes annotated directly: enables, ISO (4):
Tsc22d3, Bhlhe41, Kdm1a, Bhlhe40

GO term: MRF binding
Binding to Myogenic Regulatory Factor (MRF), a member of the basic Helix-Loop-Helix (bHLH) superfamily of transcription factors.
Identifier: GO:0043426
Parent terms: is a bHLH transcription factor binding
